Organism: Macaca mulatta
Source: Gene Ontology annotations
Aspect: biological process
Evidence codes: IEA electronic annotation

Genes annotated directly (1):
- BIN3 (bridging integrator 3): involved in, IEA

Further genes annotated to more specific terms (1):
EDN2

GO term: unidimensional cell growth
The process in which a cell irreversibly increases in size in one [spatial] dimension or along one axis, resulting in the morphogenesis of the cell.
Identifier: GO:0009826
Synonyms: cell growth along one axis; cell growth in one dimension; cell morphogenesis by unidimensional growth; polar cell growth; polarized cell growth
Parent terms: is a cell morphogenesis; is a cell growth; is a developmental growth involved in morphogenesis
Child terms with annotated genes: cell tip growth (1)
